Gene set: PMC8859466-Table 6.xlsx-Up Pathway2Protein-Gene Name
Species: Homo sapiens
Database: Enrichr library Rummagene signatures
Study: PMC8859466
Set type: gene sets mined from supplementary tables of open-access papers
Resource: https://rummagene.com/

Labelled up (183):
AASDHPPT, ACTL6A, ACTR2, ALDH18A1, APOA1, APOC3, AQR, ASAH2, ATG5, BAIAP2, BRCA2, BRD7, BUB1, BUB1B, BUB3, C4A, C4B, C4B_2, C6, C7, C8G, C9, CAMK1, CASC3, CCNB1,
CDC27, CDC40, CDC7, CETN2, CFH, CHEK1, CHERP, CHMP2B, CLIP1, CRKL, CTBP2, CTNNB1, CTNNBL1, CTNND1, CTTN, DAB2IP, DBT, DCTPP1, DNMT1, DYNC2LI1, ESPL1, F11R, FDFT1, FEN1, FGA,
FGG, FYN, GAR1, GEMIN8, GFPT2, GLA, GLS2, GNG2, GOT1, GTF2B, H3-3A, H3-5, HERC4, HMGB1, HMMR, HNRNPA1, HNRNPA1L2, HNRNPA1L3, HNRNPC, HNRNPCL1, HNRNPCL2, HNRNPCL4, IMPA1, INHBA, INSRR,
KDM3A, KIF23, KMT2C, KPNA2, KRT18, LAMB1, LLGL1, LMNB1, MAD2L1, MAP2K1, MAP2K7, MAPK14, MCM2, MCM6, MKNK1, MOS, MSH2, MSMO1, MTREX, NAPRT, NCOA2, NCOA3, NEIL3, NGLY1, NUP107,
NUP153, NUP160, NUP214, NUP37, NUP42, NUP85, ORC1, PABPN1L, PARP1, PCNA, PLA2G4A, PLAA, PLK1, PLRG1, PNP, POLR2A, POLR2C, POLR2J, POLR2J2, POLR2J3, PPIP5K2, PPP2R1B, PRCP, PRKCH, PRPF3,
PTTG1, PTTG2, PTTG3P, RAE1, RALA, RARS2, RBBP4, RBBP5, RBM17, RCOR1, RFC4, RFK, RPS6KA4, SACM1L, SAP30, SBDS, SEMA4C, SF3A3, SH2B1, SLC1A5, SMC1B, SMN1, SMN2, SNRNP40, SNRPC,
SNRPF, SNX2, SPTLC1, SRSF4, SSB, STAT3, STX12, STX3, STX6, STX7, STXBP5L, SUMO2, TACC3, TADA3, TAF5, TARS1, TBC1D15, TCERG1, THOC3, TUBAL3, TYMS, UBE2C, UBE2H, UBE2I, UBE2S,
UBE2W, USP25, VAMP7, VCAN, WBP11, WEE2, XAB2, XPC
